Set: negative regulation of cell death (GO:0060548)
Species: Drosophila melanogaster
Database: FlyEnrichr library GO Biological Process GeneRIF
Set type: genes linked to the term through PubMed papers that mention both

Genes (23):
cpa, Rab11, Rel, Traf6, htt, AGO1, sesB, hook, cpb, larp, Pink1, mir-11, PGRP-LF, Egfr, EcR, E2f1, Atg9, DCP1, Hsp26, prd, Osi21, mir-998, flfl
